# ceramide catabolic process (GO:0046514)

Organism: Homo sapiens
Source: miEAA, GO Annotations indirect mature

microRNAs (127):
hsa-let-7a-5p, hsa-let-7b-5p, hsa-let-7c-5p, hsa-let-7d-5p, hsa-let-7e-5p, hsa-let-7f-5p, hsa-let-7g-5p, hsa-let-7i-5p, hsa-miR-106a-5p, hsa-miR-106b-5p, hsa-miR-122-5p, hsa-miR-1244, hsa-miR-1250-3p, hsa-miR-1271-5p, hsa-miR-1277-5p, hsa-miR-1301-3p, hsa-miR-1302, hsa-miR-130b-5p, hsa-miR-140-3p, hsa-miR-142-5p, hsa-miR-145-3p, hsa-miR-153-5p, hsa-miR-17-5p, hsa-miR-182-5p, hsa-miR-186-5p,
hsa-miR-190a-3p, hsa-miR-196a-5p, hsa-miR-196b-5p, hsa-miR-199a-3p, hsa-miR-199b-3p, hsa-miR-20a-5p, hsa-miR-20b-5p, hsa-miR-215-3p, hsa-miR-222-5p, hsa-miR-2681-5p, hsa-miR-27a-3p, hsa-miR-27a-5p, hsa-miR-27b-3p, hsa-miR-30b-5p, hsa-miR-3120-5p, hsa-miR-3129-5p, hsa-miR-3133, hsa-miR-3163, hsa-miR-3183, hsa-miR-3190-3p, hsa-miR-329-3p, hsa-miR-329-5p, hsa-miR-335-3p, hsa-miR-335-5p, hsa-miR-340-5p,
hsa-miR-342-3p, hsa-miR-3613-3p, hsa-miR-362-3p, hsa-miR-3680-3p, hsa-miR-374b-3p, hsa-miR-377-3p, hsa-miR-410-3p, hsa-miR-4257, hsa-miR-4274, hsa-miR-4280, hsa-miR-4298, hsa-miR-4458, hsa-miR-4464, hsa-miR-4485-5p, hsa-miR-4491, hsa-miR-4500, hsa-miR-450b-5p, hsa-miR-4512, hsa-miR-4519, hsa-miR-4524a-5p, hsa-miR-4524b-5p, hsa-miR-4657, hsa-miR-4660, hsa-miR-4668-5p, hsa-miR-4700-3p,
hsa-miR-4723-3p, hsa-miR-4724-3p, hsa-miR-4748, hsa-miR-4768-5p, hsa-miR-498-5p, hsa-miR-5007-5p, hsa-miR-5011-5p, hsa-miR-504-3p, hsa-miR-5047, hsa-miR-505-3p, hsa-miR-507, hsa-miR-513b-3p, hsa-miR-519d-3p, hsa-miR-526b-3p, hsa-miR-541-5p, hsa-miR-548v, hsa-miR-557, hsa-miR-5590-3p, hsa-miR-5692a, hsa-miR-5696, hsa-miR-579-3p, hsa-miR-580-3p, hsa-miR-6079, hsa-miR-6507-5p, hsa-miR-6516-5p,
hsa-miR-664b-3p, hsa-miR-671-5p, hsa-miR-6753-3p, hsa-miR-6769b-3p, hsa-miR-6773-3p, hsa-miR-6777-3p, hsa-miR-6782-3p, hsa-miR-6800-3p, hsa-miR-6817-3p, hsa-miR-6828-5p, hsa-miR-6833-3p, hsa-miR-6833-5p, hsa-miR-6871-5p, hsa-miR-6873-3p, hsa-miR-6887-3p, hsa-miR-6888-3p, hsa-miR-7107-3p, hsa-miR-7110-3p, hsa-miR-7150, hsa-miR-7156-3p, hsa-miR-8066, hsa-miR-8485, hsa-miR-92a-3p, hsa-miR-93-5p, hsa-miR-936,
hsa-miR-96-5p, hsa-miR-98-5p
